Organism: Xenopus laevis
Source: Gene Ontology annotations
Aspect: cellular component
Evidence codes: IDA direct assay; IEA electronic annotation; ISS sequence or structural similarity

Genes annotated directly (4):
- mre11.L: part of, IDA PMID:19892829; IDA PMID:23434370; IEA
- nbn.L (nibrin L homeolog): part of, IDA PMID:19892829; IDA PMID:23434370; IEA; ISS
- rad50.L (RAD50 homolog, double strand break repair protein L homeolog): part of, IDA PMID:19892829; IDA PMID:23434370; IEA
- rad50.S (RAD50 homolog, double strand break repair protein S homeolog): part of, IDA PMID:19892829; IDA PMID:23434370; IEA

GO term: Mre11 complex
Trimeric protein complex that possesses endonuclease activity; involved in meiotic recombination, DNA repair and checkpoint signaling. In Saccharomyces cerevisiae, the complex comprises Mre11p, Rad50p, and Xrs2p; complexes identified in other species generally contain proteins orthologous to the Saccharomyces cerevisiae proteins.
Identifier: GO:0030870
Synonyms: MRN complex; MRX complex; Rad50 complex; RAD50-MRE11-NBN complex; Rad50-Rad32-Nbs1 complex; RMX complex
Parent terms: is a nuclear protein-containing complex
